Organism: Homo sapiens
Source: Enrichr library Rummagene transcription factors
Set type: gene sets mined from supplementary tables of open-access papers
Resource: https://rummagene.com/

Genes (232):
ACVR1, ACVR1B, ACVR1C, ACVR2A, ACVR2B, ACVRL1, ALK, AMHR2, AXL, BMPR1A, BMPR1B, BMPR2, CD27, CD40, CIITA, CNTFR, CRLF2, CSF1R, CSF2RA, CSF2RB, CSF3R, DDR1, DDR2, DHX58, EDA2R,
EDAR, EGFR, EPHA1, EPHA10, EPHA2, EPHA3, EPHA4, EPHA5, EPHA6, EPHA7, EPHA8, EPHB1, EPHB2, EPHB3, EPHB4, EPHB6, EPOR, ERBB2, ERBB3, ERBB4, FAS, FGFR1, FGFR2, FGFR4, FLT1,
FLT3, FLT4, GFRA1, GFRA2, GFRA3, GFRA4, GFRAL, GHR, GUCY1A1, GUCY1A2, GUCY1B1, GUCY2C, GUCY2D, GUCY2F, IFIH1, IFNAR1, IFNAR2, IFNGR1, IFNGR2, IFNLR1, IGF1R, IL10RA, IL10RB, IL11RA, IL12RB1,
IL12RB2, IL13RA1, IL13RA2, IL15RA, IL17RA, IL17RB, IL17RC, IL17RD, IL17RE, IL18R1, IL1R1, IL1R2, IL20RA, IL20RB, IL21R, IL22RA1, IL22RA2, IL23R, IL27RA, IL2RA, IL2RB, IL2RG, IL31RA, IL33R, IL36R,
IL3RA, IL4R, IL5RA, IL6R, IL6ST, IL7R, IL9R, INSR, INSRR, ITGA1, ITGA10, ITGA11, ITGA2, ITGA2B, ITGA3, ITGA4, ITGA5, ITGA6, ITGA7, ITGA8, ITGA9, ITGAD, ITGAE, ITGAL, ITGAM,
ITGAV, ITGB1, ITGB2, ITGB3, ITGB4, ITGB5, ITGB6, ITGB7, ITGB8, KDR, KIT, LEPR, LIFR, LMTK1, LMTK2, LTBR, MERTK, MET, MPL, MST1R, MUSK, NGFR, NLRC3, NLRC4, NLRC5,
NLRP1, NLRP12, NLRP14, NLRP2, NLRP3, NLRP5, NLRP6, NLRP7, NLRP9, NLRX1, NOD1, NOD2, NPR1, NPR2, NPR3, NTRK1, NTRK2, NTRK3, OSMR, PDGFRA, PDGFRB, PRLR, PTK7, PTPRA, PTPRB,
PTPRC, PTPRD, PTPRE, PTPRF, PTPRG, PTPRH, PTPRJ, PTPRK, PTPRM, PTPRN, PTPRO, PTPRQ, PTPRR, PTPRS, PTPRT, PTPRU, PTPRZ1, RELT, RET, RIGI, ROR1, ROR2, ROS1, RYK, SIGIRR,
STYK1, TEK, TGFBR1, TGFBR2, TGFBR3, TIE1, TLR1, TLR3, TLR4, TLR5, TLR6, TLR7, TLR8, TLR9, TNFRSF10A, TNFRSF10B, TNFRSF10C, TNFRSF10D, TNFRSF11A, TNFRSF11B, TNFRSF13B, TNFRSF13C, TNFRSF18, TNFRSF19, TNFRSF1A,
TNFRSF1B, TNFRSF21, TNFRSF25, TNFRSF4, TNFRSF8, TNFRSF9, TYRO3

Gene list: PMC9508118-42003 2022 3857 MOESM6 ESM.xlsx-c-Classification Of Camel SON Basal Genes - Catalytic Receptors SON
Study: PMC9508118
